developmental and epileptic encephalopathy, 58
Homo sapiens, GenCC gene-disease validity submissions

Identifier: MONDO:0033367

Genes (1):
- NTRK2 (neurotrophic receptor tyrosine kinase 2): strong (autosomal dominant, Labcorp Genetics (formerly Invitae)) PMID:29100083 PMID:29652976; strong (autosomal dominant, G2P) PMID:29100083; strong (autosomal dominant, PanelApp Australia) PMID:29100083
